Organism: Dictyostelium discoideum
Source: Gene Ontology annotations
Aspect: biological process
Evidence codes: IBA biological aspect of ancestor

Genes annotated directly (2):
- pex19 (peroxin 19): involved in, IBA
- pex3 (peroxin 3): involved in, IBA

GO term: protein import into peroxisome membrane
The targeting of proteins into the peroxisomal membrane. The process is not well understood, but both signals and mechanism differ from those involved in peroxisomal matrix protein import.
Identifier: GO:0045046
Synonyms: peroxisome membrane protein import; protein transport into peroxisome membrane
Parent terms: is a intracellular protein transport; is a peroxisomal membrane transport; is a protein localization to membrane; is a protein localization to peroxisome; is a establishment of protein localization to peroxisome; is a establishment of protein localization to membrane
